Organism: Homo sapiens
Source: Enrichr library DisGeNET
Set type: genes associated with a disease
Resource: https://www.disgenet.org

Genes (9):
- ANXA4 (annexin A4)
- APOH (apolipoprotein H)
- IL17A (interleukin 17A)
- MBL2 (mannose binding lectin 2)
- MIR874 (microRNA 874)
- NOX4 (NADPH oxidase 4)
- PTX3 (pentraxin 3)
- RAG1 (recombination activating 1)
- SIRT1 (sirtuin 1)

Gene list: Vascular insufficiency of intestine
